Organism: Xenopus laevis
Source: Alliance of Genome Resources disease annotations
Evidence codes: IEA electronic annotation

Associated genes (100):
- ace.L (angiotensin I converting enzyme L homeolog): implicated via orthology, IEA based on ACE (Hsa)
- adipoq.L (adiponectin, C1Q and collagen domain containing L homeolog): marker via orthology, IEA based on ADIPOQ (Hsa)
- adipoq.S (adiponectin, C1Q and collagen domain containing S homeolog): marker via orthology, IEA based on ADIPOQ (Hsa)
- alox5.L (arachidonate 5-lipoxygenase L homeolog): marker via orthology, IEA based on ALOX5 (Hsa)
- alox5.S (arachidonate 5-lipoxygenase S homeolog): marker via orthology, IEA based on ALOX5 (Hsa)
- alox5ap.L (arachidonate 5-lipoxygenase activating protein L homeolog): marker via orthology, IEA based on ALOX5AP (Hsa)
- alox5ap.S (arachidonate 5-lipoxygenase activating protein S homeolog): marker via orthology, IEA based on ALOX5AP (Hsa)
- apoa4.L (apolipoprotein A4 L homeolog): marker via orthology, IEA based on APOA4 (Hsa)
- apoa4.S (apolipoprotein A4 S homeolog): marker via orthology, IEA based on APOA4 (Hsa)
- bdnf.L (brain-derived neurotrophic factor L homeolog): marker via orthology, IEA based on BDNF (Hsa)
- bdnf.S (brain-derived neurotrophic factor S homeolog): marker via orthology, IEA based on BDNF (Hsa)
- cat.2.L (catalase, gene 2 L homeolog): marker via orthology, IEA based on CAT (Hsa)
- cat.2.S (catalase, gene 2 S homeolog): marker via orthology, IEA based on CAT (Hsa)
- cat.3.L (catalase, gene 3 L homeolog): marker via orthology, IEA based on CAT (Hsa)
- cat.3.S (catalase, gene 3 S homeolog): marker via orthology, IEA based on CAT (Hsa)
- cat.L (catalase, gene 1 L homeolog): marker via orthology, IEA based on CAT (Hsa)
- ccl5.L (chemokine (C-C motif) ligand 5 L homeolog): marker via orthology, IEA based on CCL5 (Hsa)
- ccl5.S (chemokine (C-C motif) ligand 5 S homeolog): marker via orthology, IEA based on CCL5 (Hsa)
- ccr2.L (chemokine (C-C motif) receptor 2 L homeolog): marker via orthology, IEA based on CCR2 (Hsa)
- ccr2.S (chemokine (C-C motif) receptor 2 S homeolog): marker via orthology, IEA based on CCR2 (Hsa)
- cd40.L (CD40 molecule, TNF receptor superfamily member 5 L homeolog): marker via orthology, IEA based on CD40 (Hsa)
- cd40.S (CD40 molecule, TNF receptor superfamily member 5 S homeolog): marker via orthology, IEA based on CD40 (Hsa)
- cd40lg.L (CD40 ligand (TNF superfamily, member 5, hyper-IgM syndrome) L homeolog): marker via orthology, IEA based on CD40LG (Hsa)
- cd40lg.S (CD40 ligand (TNF superfamily, member 5, hyper-IgM syndrome) S homeolog): marker via orthology, IEA based on CD40LG (Hsa)
- cd86.L (T-lymphocyte activation antigen CD86 L homeolog): marker via orthology, IEA based on CD86 (Hsa)
- cd86.S (T-lymphocyte activation antigen CD86 S homeolog): marker via orthology, IEA based on CD86 (Hsa)
- chia.S (chitinase acidic S homeolog): marker via orthology, IEA based on CHIA (Hsa)
- chit1.S (chitinase 1 (chitotriosidase) S homeolog): marker via orthology, IEA based on CHIT1 (Hsa)
- clec16a.L (C-type lectin domain family 16 member A L homeolog): implicated via orthology, IEA based on CLEC16A (Hsa)
- clec16a.S (C-type lectin domain family 16 member A S homeolog): implicated via orthology, IEA based on CLEC16A (Hsa)
- ctla4.L (cytotoxic T-lymphocyte associated protein 4 L homeolog): implicated via orthology, IEA based on CTLA4 (Hsa)
- ctla4.S (cytotoxic T-lymphocyte associated protein 4 S homeolog): implicated via orthology, IEA based on CTLA4 (Hsa)
- dnah5.L (dynein axonemal heavy chain 5 L homeolog): implicated via orthology, IEA based on DNAH5 (Hsa)
- egr1.L (early growth response 1 L homeolog): implicated via orthology, IEA based on EGR1 (Hsa)
- egr1.S (early growth response 1 S homeolog): implicated via orthology, IEA based on EGR1 (Hsa)
- emsy.L (EMSY, BRCA2-interacting transcriptional repressor L homeolog): implicated via orthology, IEA based on EMSY (Hsa)
- emsy.S (EMSY, BRCA2-interacting transcriptional repressor S homeolog): implicated via orthology, IEA based on EMSY (Hsa)
- ercc1.L (excision repair cross-complementation group 1 L homeolog): implicated via orthology, IEA based on ERCC1 (Hsa)
- f2.L (coagulation factor II, thrombin L homeolog): marker via orthology, IEA based on F2 (Hsa)
- f2.S (coagulation factor II, thrombin S homeolog): marker via orthology, IEA based on F2 (Hsa)
- f2rl1.L (F2R like trypsin receptor 1 L homeolog): marker via orthology, IEA based on F2RL1 (Hsa)
- f2rl1.S (coagulation factor 2 (thrombin) receptor-like 1 S homeolog): marker via orthology, IEA based on F2RL1 (Hsa)
- fga.L (fibrinogen alpha chain L homeolog): implicated via orthology, IEA based on FGA (Hsa)
- fga.S (fibrinogen alpha chain S homeolog): implicated via orthology, IEA based on FGA (Hsa)
- glcci1.L (glucocorticoid induced 1 L homeolog): implicated via orthology, IEA based on GLCCI1 (Hsa)
- glcci1.S (glucocorticoid induced 1 S homeolog): implicated via orthology, IEA based on GLCCI1 (Hsa)
- gsto1.L (glutathione S-transferase omega 1 L homeolog): marker via orthology, IEA based on GSTO1 (Hsa)
- gsto1.S (glutathione S-transferase omega 1 S homeolog): marker via orthology, IEA based on GSTO1 (Hsa)
- gstp1.L (glutathione S-transferase pi 1 L homeolog): implicated via orthology, IEA based on GSTP1 (Hsa)
- hmox1.L (heme oxygenase 1 L homeolog): marker via orthology, IEA based on HMOX1 (Hsa)
- hmox1.S (heme oxygenase 1 S homeolog): marker via orthology, IEA based on HMOX1 (Hsa)
- ifng.L (interferon gamma L homeolog): marker via orthology, IEA based on IFNG (Hsa)
- ifng.S (interferon gamma S homeolog): marker via orthology, IEA based on IFNG (Hsa)
- il10.L (interleukin 10 L homeolog): marker via orthology, IEA based on IL10 (Hsa)
- il10.S (interleukin 10 S homeolog): marker via orthology, IEA based on IL10 (Hsa)
- il13ra2.L (interleukin 13 receptor subunit alpha 2 L homeolog): marker via orthology, IEA based on IL13RA2 (Hsa)
- il13ra2.S (interleukin 13 receptor subunit alpha 2 S homeolog): marker via orthology, IEA based on IL13RA2 (Hsa)
- il18.L (interleukin 18 gene 1 L homeolog): implicated via orthology, IEA based on IL18 (Hsa)
- il18.S (interleukin 18 gene 1 S homeolog): implicated via orthology, IEA based on IL18 (Hsa)
- il1b.L (interleukin 1 beta L homeolog): marker via orthology, IEA based on IL1B (Hsa)
- il1b.S (interleukin 1 beta S homeolog): marker via orthology, IEA based on IL1B (Hsa)
- il1r1.S (interleukin 1 receptor type 1 gene 1 S homeolog): implicated via orthology, IEA based on IL1R1 (Hsa)
- irak4.L (interleukin 1 receptor associated kinase 4 L homeolog): implicated via orthology, IEA based on IRAK4 (Hsa)
- kdr.L (kinase insert domain receptor L homeolog): marker via orthology, IEA based on KDR (Hsa)
- kdr.S (kinase insert domain receptor S homeolog): marker via orthology, IEA based on KDR (Hsa)
- lpp.L (LIM domain containing preferred translocation partner in lipoma L homeolog): implicated via orthology, IEA based on LPP (Hsa)
- lpp.S (LIM domain containing preferred translocation partner in lipoma S homeolog): implicated via orthology, IEA based on LPP (Hsa)
- ltc4s.2.L (leukotriene C4 synthase, gene 2 L homeolog): implicated via orthology, IEA based on LTC4S (Hsa)
- mmp2.S (matrix metallopeptidase 2 S homeolog): marker via orthology, IEA based on MMP2 (Hsa)
- mmp9.2.L (matrix metallopeptidase 9 gene 2 L homeolog): marker via orthology, IEA based on MMP9 (Hsa)
- mmp9.2.S (matrix metallopeptidase 9 gene 2 S homeolog): marker via orthology, IEA based on MMP9 (Hsa)
- mmp9.S (matrix metallopeptidase 9 gene 1 S homeolog): marker via orthology, IEA based on MMP9 (Hsa)
- nod1.S (nucleotide binding oligomerization domain containing 1 S homeolog): implicated via orthology, IEA based on NOD1 (Hsa) | marker via orthology, IEA based on NOD1 (Hsa)
- nod1p.L: marker via orthology, IEA based on NOD1 (Hsa) | implicated via orthology, IEA based on NOD1 (Hsa)
- nos2.L (nitric oxide synthase 2 L homeolog): marker via orthology, IEA based on NOS2 (Hsa)
- nos2.S (nitric oxide synthase 2 S homeolog): marker via orthology, IEA based on NOS2 (Hsa)
- nos3.L (nitric oxide synthase 3 L homeolog): implicated via orthology, IEA based on NOS3 (Hsa)
- npsr1.L (neuropeptide S receptor 1 L homeolog): implicated via orthology, IEA based on NPSR1 (Hsa)
- nr3c1.L (nuclear receptor subfamily 3 group C member 1 L homeolog): marker via orthology, IEA based on NR3C1 (Hsa)
- nr3c1.S (nuclear receptor subfamily 3 group C member 1 S homeolog): marker via orthology, IEA based on NR3C1 (Hsa)
- ptgs1.S (prostaglandin-endoperoxide synthase 1 S homeolog): marker via orthology, IEA based on PTGS1 (Hsa)
- rora.L (RAR related orphan receptor A L homeolog): implicated via orthology, IEA based on RORA (Hsa)
- rora.S (RAR related orphan receptor A S homeolog): implicated via orthology, IEA based on RORA (Hsa)
- tbxa2r.L (thromboxane A2 receptor L homeolog): implicated via orthology, IEA based on TBXA2R (Hsa)
- tbxa2r.S (thromboxane A2 receptor S homeolog): implicated via orthology, IEA based on TBXA2R (Hsa)
- tlr2.L (toll like receptor 2 L homeolog): marker via orthology, IEA based on TLR2 (Hsa) | implicated via orthology, IEA based on TLR2 (Hsa)
- tlr2.S (toll like receptor 2 S homeolog): implicated via orthology, IEA based on TLR2 (Hsa) | marker via orthology, IEA based on TLR2 (Hsa)
- tlr3.L (toll like receptor 3 L homeolog): marker via orthology, IEA based on TLR3 (Hsa)
- tlr7.L (toll like receptor 7 L homeolog): implicated via orthology, IEA based on TLR7 (Hsa)
- tlr8.L (toll like receptor 8 L homeolog): implicated via orthology, IEA based on TLR8 (Hsa)
- tlr9.L (toll like receptor 9 L homeolog): marker via orthology, IEA based on TLR9 (Hsa)
- tnc.L (tenascin C L homeolog): implicated via orthology, IEA based on TNC (Hsa)
- tnc.S (tenascin C S homeolog): implicated via orthology, IEA based on TNC (Hsa)
- tns1.L (tensin 1 L homeolog): implicated via orthology, IEA based on TNS1 (Hsa)
- tns1.S (tensin 1 S homeolog): implicated via orthology, IEA based on TNS1 (Hsa)
- vegfa.L (vascular endothelial growth factor A L homeolog): marker via orthology, IEA based on VEGFA (Hsa)
- vegfa.S (vascular endothelial growth factor A S homeolog): marker via orthology, IEA based on VEGFA (Hsa)
- wdr36.L (WD repeat domain 36 L homeolog): implicated via orthology, IEA based on WDR36 (Hsa)
- wdr36.S (WD repeat domain 36 S homeolog): implicated via orthology, IEA based on WDR36 (Hsa)
- xpc.L (xeroderma pigmentosum, complementation group C L homeolog): implicated via orthology, IEA based on XPC (Hsa)

Disease: allergic rhinitis
A rhinitis that is an allergic inflammation and irritation of the nasal airways involving sneezing, runny nose, nasal congestion, itching and tearing of the eyes caused by exposure to an allergen such as pollen, dust, mold, animal dander and droppings of cockroaches or house dust mites.
Identifier: DOID:4481
Synonyms: allergic rhinitides; ALRH; atopic rhinitis; non-seasonal allergic rhinitis; perenial allergic rhinitis; pollenosis
Parent terms: is a respiratory allergy; is a rhinitis
